microRNA set: positive regulation of astrocyte differentiation (GO:0048711)
Species: Mus musculus
Database: miEAA, GO Annotations indirect mature

microRNAs (48):
mmu-miR-1199-5p, mmu-miR-122-5p, mmu-miR-126a-5p, mmu-miR-129-5p, mmu-miR-130a-3p, mmu-miR-139-5p, mmu-miR-142a-3p, mmu-miR-146a-3p, mmu-miR-146a-5p, mmu-miR-146b-5p, mmu-miR-149-5p, mmu-miR-17-5p, mmu-miR-181a-5p, mmu-miR-1896, mmu-miR-1897-5p, mmu-miR-1912-3p, mmu-miR-1934-5p, mmu-miR-1a-3p, mmu-miR-206-3p, mmu-miR-210-3p, mmu-miR-223-3p, mmu-miR-23b-3p, mmu-miR-24-3p, mmu-miR-27a-3p, mmu-miR-301b-3p,
mmu-miR-340-5p, mmu-miR-344d-3p, mmu-miR-344e-3p, mmu-miR-34a-3p, mmu-miR-34a-5p, mmu-miR-34c-5p, mmu-miR-362-5p, mmu-miR-378b, mmu-miR-380-3p, mmu-miR-410-3p, mmu-miR-425-5p, mmu-miR-466f-3p, mmu-miR-466l-3p, mmu-miR-467f, mmu-miR-501-5p, mmu-miR-541-5p, mmu-miR-669a-3-3p, mmu-miR-669a-3p, mmu-miR-669f-3p, mmu-miR-669o-3p, mmu-miR-687, mmu-miR-7b-5p, mmu-miR-9-5p
